Set: hypocotyl (part 2 of 2)
Species: Homo sapiens
Database: Harmonizome dataset TISSUES Text-mining Tissue Protein Expression Evidence Scores
Description: The part of the axis of a plant embryo or seedling below the cotyledon. (BRENDA Tissue and Enzyme Source Ontology, BTO_0000613)
Set type: tissue
Association: protein-tissue associations from automated text-mining of biomedical literature
Measurement: association by text-mining

Genes, continued:
PIN4, PALLD, NTSR1, KCNE2, KERA, SYNE1, COPS2, MAPK8, OR6B2, CLNS1A, PRCP, RPE65, TNKS, HMBS, GCNT1, UPRT, PHF12, ZFR, CCDC34, RYR3, NR3C2, TRPM4, CAST, OXTR, MYBPC2,
F13B, RAC1, PPIF, RAC3, ST8SIA2, AGT, GRK2, BECN1, GCNT2, TPR, TIGAR, RECQL4, WDHD1, NEB, VPS4A, KCNIP2, FICD, ANGPT4, UBE2H, PSTPIP1, MESP1, FCGR1A, TRPC1, GUCY2C, PPARGC1A,
MAPK3, UBE2S, NUTM1, CDK1, TACSTD2, PVALB, LBX1, FANCB, SRPX2, CACNA1C, SOCS3, GYPA, MYL12B, HNMT, MAN2C1, THRB, YY1, SDHB, DYRK1B, JAK2, SPTA1, MFN2, SOX1, RAPSN, CMAS,
PDE5A, FAM170A, TRPC3, TRPC6, BHLHE41, DFFA, FOXO1, ABCG4, HMX3, CDKN1C, PGA3, PGA4, UCP3, ITPR3, ATP2A1, ITPR1, BAD, UCN, UTY, TNNI1, PGRMC2, SOCS2, MAPK7, MYL3, SLC2A4RG,
TRO, CTPS1, NPPC, DYSF, ANK1, ZNF347, FUT1, AK1, H1-8, ADRA1D, APCS, POU2AF1, NOX4, ADORA1, ADD1, TMBIM4, ADCY6, KLF10, FAT2, MSRA, CACNA1G, PDE4A, AKAP7, GATA6, DDIT3,
KCNJ3, KCNA2, HNF4A, PPP3CB, CD8B, AADAT, MAT2A, MIXL1, ITCH, NONO, MECOM, FBXL15, CSN3, SGCA, RGS4, CFP, SYNM, IRX4, ERBB4, CKAP5, GHSR, HINT1, HDAC2, TAF8, HCN1,
SCN4A, ADRA1A, CABIN1, FGFR1, MAPK9, HYLS1, AKAP1, PAX3, THAP3, AKT2, CNOT1, CREB1, SS18, GAP43, PABPC1, SCN8A, TRIM72, PSMC6, NFATC4, MST1R, SACS, TFG, SF1, KCNE3, SNN,
OLFM2, AAAS, KLF4, ASPH, LY86, MYPN, GPR162, ILK, CREB3L1, ASRGL1, BAIAP2, MYH7, TGFBR2, EGR1, HIF3A, TWF2, RHD, DLL1, MDM2, NRF1, CYP2J2, EFEMP1, PPARD, TBX20, CAPN2,
MRI1, TAMALIN, SGCG, MYL1, FGF5, BANF1, CKM, EIF2AK3, FOXO3, SHKBP1, UTS2, MAPK1, TPM2, P4HB, ZFPM2, ADIPOR1, ITGB1BP2, IGF1R, TMOD1, BMP10, TAGLN, CA5A, KAT2B, CST4, NEBL,
NSF, GATA5, SCN1B, NANOG, NRL, MYOZ1, GNB1, PDE4D, SMARCA2, WNT11, RAB27B, RPS6, SLURP1, CORIN, SLC9A1, SH2D4A, MSI1, IFITM5, SEMA3A, DUX4L6, HEY2, SMYD1, DMPK, CFH, SLC6A3,
CNTF, FLI1, PAICS, MYOT, PTPN1, SKI, CACNB2, LRRC10, MMP10, ACE2, STS, CFL2, CHIA, FBRS, RLN1, OPA1, TTYH1, SPRR1A, DGKQ, HOXC6, PTPN3, ARF1, CAPN3, BEAN1, RPL34,
HSF1, ATF6, SLC4A4, SYPL2, MLC1, ITGB2, CDK7, FAF2, CACNA1H, PTPN11, ALDH2, TMX1, RGS3, RAPGEF3, CDK2, ROCK1, MYOM1, UBE2D2, SKIDA1, GBE1, MYL12A, ADRA1B, NAV1, DTYMK, KLK11,
NFATC1, FPGT, IFNA17, HRK, DERA, FBN1, NOS1, UCN2, KIFBP, COPB2, DNM1L, PDE3A, SCNN1G, BMP7, RBM10, POU3F4, TFDP3, AHNAK, PIK3CG, KCND2, APLNR, IRS2, NMU, CTNNBIP1, ROCK1P1,
VDR, ERF, RAPH1, ADD2, NRCAM, DGKZ, LEMD3, KCNAB1, HLA-F, HCG4P11, TBC1D4, ITPR2, ACTN2, HSPB2, CHPT1, OSTC, STK11, POU2F3, GCOM1, PFKFB1, UCP2, FXN, TRIM55, LOXL2, HLF,
EIF4EBP1, FUT2, AKT3, GPR176, PRKAG2, FKBP4, CLCN3, F2RL1, DYRK1A, BTC, ANK3, ACP4, SLC2A4, POPDC2, ULK1, MFN1, CHDH, FOXG1, KCNMB1, ACTN1, HBEGF, CCT4, POPDC1, NPR3, GNA11,
HMGCS1, GHRL, TIMP4, CRHR2, ATG7, IL11, MCAM, CD1A, SELENOS, TBX3, ADIPOR2, MAPKAPK2, XCL1, TBC1D1, ALPK3, SDC2, RGS5, CDC42, EPOR, DAB2, HM13, FHL2, RXRA, NF2, GDF15,
HSPA1L, STX4, PSG8, AKAP5, PXN, NUP62, ATP2C1, H1-3, CDK4, ANXA7, HMGCS2, SALL4, RPS6KA5, MIF, XYLT2, KCNA1, DEGS1, RBM20, GNA15, TCAP, HES3, ATG5, CAVIN4, PAK1, AIFM1,
MIA, TRPV1, CDT1, MIRLET7A3, TBX6, HLA-DRB1, STAT1, CXADR, EIF6, CALCR, CEPT1, HSPA1A, GRB2, XIAP, PRCC, SGCB, TRPC4, CRB1, RBP3, CXCL13, DUX4L8, PREP, KCND3, CAV2, STIM1,
IAPP, HDAC1, LDLRAD4, BCL2L13, PROC, MAP1LC3B, SSX2B, RFC1, NR2E3, YIPF1, NANP, CACNA1F, ADGRB1, RAMP2, DLG1, SIRT3, PLIN5, THAP5, CDKN1A, MAS1, LCMT2, TAFAZZIN, EN2, ADO, NTF3,
APAF1, CDH7, LAMP2, PPP1CA, RAMP3, EPHX2, PNPT1, SLC10A1, NPC1, ANXA2, EEF2K, TMEM43, KCNQ5, MAP2K1, DKK3, CRB2, KIAA1549, SH3GL1, HRC, SNRNP27, PPP3CA, RS1, GRID1, NBL1, FSTL1,
PSD2, DDX19B, PIK3CB, ADRB3, CTNNA3, BCL2L11, PCSK6, NAA20, TECTA, ATP1B4, FKTN, GJA4, PPP2CA, ECE1, CHRNA1, TRIM63, CALCRL, SP1, KCNE5, EPB41L1, ENO3, SHROOM3, MYL7, NOX1, SEMA7A,
SSPN, TEAD4, FCGR2A, LRP6, PURB, FOXM1, ARNT, CDH19, TXNIP, TGFBI, DEFB1, GJD3, DNPH1, CASP14, MRPL58, MYH10, PPP1CB, LRIG2, PABPN1, RGS6, ATP6V1H, RFXANK, ZNF354B, KCNK2, CD22,
LEPR, PIGT, IFT80, HAVCR1, MLYCD, OXCT2, NAPRT, CHRM2, MYH11, HEXIM1, GSN, BIN1, CAPN15, KCNG2, GRK5, INPP5F, ZACN, ALDOC, REXO2, PKD1, NOBOX, CLCN2, MTMR14, CHRNA4, MYH2,
LPO, SGTA, PRKG1, SMYD2, TRPM7, PPP1R1A, KCNE4, CYBA, ANKRD2, AARS1, SIRT2, KCNQ4, CD7, PRSS21, GYPE, CHRNE, CYP11B2, RAMP1, ATP6V1F, ALDOB, ACTR2, MAD2L2, CCNT1, C4A, TNP1,
MYOZ2, DIABLO, ERBB3, PKD1P6, RPL27, TRIM54, STXBP3, BMPR1A, TNFRSF4, CYBB, GJB3, MAP2K7, GCLC, LARP1, ITGA7, FCER2, RETN, TES, ARHGEF12, SIRT6, PPP3CC, CDK8, EIF4E, DGKA, PRG4,
SLC25A28, KCNN3, GNPDA1, CDK11A, CDK5, PPP2CB, NRAP, ATP6V1E1, NXT1, ACP1, PLCB1, KLF2, EGLN3, PPP5C, ECM1, PPEF1, CACNA2D1, UGCG, PNPLA2, MEFV, CPB2, AMPD1, FST, AHNAK2, VGLL4,
HCK, CD74, IGFBP5, GLP1R, MAP1B, HSPB6, VAMP3, IL33, RING1, ACTN4, PCCA, TRIM9, TPCN1, KLF15, BBC3, CFL1, CT45A1, MARCKS, RRAD, CKMT2, JAK1, KCNB2, KLK5, FNDC1, ATP6AP1,
SNTA1, HDAC7, RAE1, ORAI1, NFYB, COL17A1, PHPT1, ERN1, VASP, SIRT7, RPL27A, TMPRSS11D, NPDC1, PKN1, CPA1, PPP6C, PRDX3, KIT, FERMT2, HAX1, ARRB1, PPM1D, PCTP, PALS1, CNTN6,
THBS4, TIMP3, DHRS7C, PLA2G2D, IKBKB, CHAF1A, MCM7, VEGFB, SIRT4, PPP1CC, PTPN12, ADORA3, ZP3, CYGB, GZMM, ZNF629, INSC, ZNF763, ZNF501, RAPGEF4, TBXA2R, OTX2, ZNF569, CYTL1, SMAD3,
FAT3, STAP2, MIR21, THRA, FBN2, AXL, NOTO, DUOX2, NLRP1, SAV1, ATP1B1, COL10A1, PLA2G6, DUOX1, TMEM182, AGTRAP, PTPRD, JARID2, ZNF44, DDX46, DHFR, KCNN2, NFE2L2, APC2, TNFRSF1B,
GPD1L, MRTFA, SNORA29, CLCA4, S1PR2, AGAP2, FGF21, DR1, PRKCA, IFITM2, RNASE2CP, S1PR3, CHRM1, OBSL1, CDH5, ATP6V0D1, YY2, CREM, POU3F1, CLCA1, SLC8A2, SGK1, LIFR, ZNF436, MASP2,
BCL6B, MYBPH, KCNA6, MPDZ, F2R, ARF6, KLK8, WNT3A, PAM, CCND3, FBXO25, HCN3, TAL1, IGF2R, RPS8, CLCA2, CPT2, RPS6KA1, PIGH, PNKD, CRIP3, AHCYL2, IL18, TRPC5, BIRC5,
IMPG1, COX4I1, TMOD4, DYNLT1, SLC3A2, RFC2, SRSF2, TBX2, IL17C, SFI1, P2RX1, EPHA7, TCF3, FGF16, JUND, EDN3, XPO1, MAPK11, SPINT1, PTCH1, CHKB, ATP2A3, ZYX, NTF4, RHEB,
PCDH9, HSPBP1, LDHAL6B, TBK1, P2RY2, SAR1A, PPP4C, LRRC39, PRP4K, RHCE, DLEC1, XBP1, SOX6, SMOC2, KRT4, DPYSL4, SIRT5, PTP4A2, SAA1, UBTF, BNIP3L, RHOD, CCNA2, SLC38A2, TLK1,
ROBO2, LMNB1, PCDH11Y, JPH1, C9, HAS3, SLC25A4, TCF21, TRPV2, AIRE, FGD1, LNPEP, MYMK, FADD, POLR1A, AGFG2, RPTOR, CKB, GRAP, IRX5, GP2, ITGAX, ATP2B4, MYH3, TNS1,
GPIHBP1, STXBP4, S1PR1, NFATC2, FNDC5, PCDH17, PDP1, POPDC3, EIF2S1, ATF2, PCDH11X, SMR3A, MMUT, CBLIF, CCNDBP1, NAMPT, DERL3, YKT6, DAD1, PSPC1, PITX2, RO60, PMEL, TARBP2, EZR,
FHL1, STK4, RANGRF, EDNRB, NFYA, WDR26, ANG, MATN3, ABHD16A, E2F1, MYC, CIB1, TAB1, RGS16, GET4, CHURC1, RAP2B, RAB1B, FBXL22, MIR133B, RBM24, MYH4, AOC2, ARL2BP, OSTN,
ARF3, DPT, MAG, APPL1, LMCD1, CXCL3, AKAP3, AKR1B1, CENPV, CEBPZ, PRKD3, LAMA2, TNXB, TNXA, ESRRA, SCN3B, PURA, P2RY6, ABCA4, SREBF1, ATF4, IGLV2-8, ORC3, PLK4, PDCD7,
NR0B1, GABARAPL1, IL3, CRABP2, HSD17B6, CCDC27, SOX17, CCN4, AHCYL1, VIPAS39, CCDC9B, CANX, CREB3L4, TFEB, NMS, AMPD3, SSR3, FKRP, HDAC3, CTNNA1, MAOA, MKRN1, MLF1, DEXI, BTK,
FOSB, MYLK3, AGRN, CDH16, CTSS, MEOX1, DUT, SNHG12, GYG1, BIRC3, MTM1, ROBO1, SLMAP, ABCC9, PTK2B, AKAP17A, FGF11, RPS6KA2, RBM4, EP300, COL6A1, VAX1, YARS2, MYOZ3, SORBS2,
BCL6, HTR1E, CRH, DCLK2, CASP2, VDAC1, CYLD, TXN2, ARHGAP4, LDHAL6A, FYN, M6PR, RLBP1, CUTA, PEX10, NFIC, IRAK1BP1, LMAN1, NFIX, MAN1B1, ZFP14, DPP6, FAT1, FAT4, SDC4,
SERPINA6, SMTN, COL15A1, PCDH1, SUV39H1, TDP1, PDLIM3, GIPC2, LIPE, HDC, BIRC2, UCP1, RAB4A, FOSL1, RASD1, FOXK1, GPX3, TUBG1, EMX2, DTNB, AGTR2, UNC45B, TEAD1, ETV6, DERL1,
SHE, HSPA5, NMT1, RNF31, OSM, MYH9, CTRB2, GGN, H2AC20, TXNRD2, H2AC18, H2AC19, PRSS58, ZNF667, CCNB1, TRPM5, MBL2, CFHR1, ATP6AP2, TERT, PKD2, RNF13, DUSP6, NACA, POLDIP3,
COPRS, SIMC1, KCNQ2, NOCT, PZP, TXNL1, STX1A, ROCK2, BHLHE23, GCH1, KCNK3, CSMD1, SULT4A1, CTRB1, MARK3, SLC18A3, PCBD1, USO1, MT2A, MMP11, NARF, ADSS2, QPRT, CRY2, BAG3,
SLC16A1, FCGR3A, PMP2, LSM5, MITF, RPS2, USP5, CTTN, NR4A1, ASPSCR1, BTAF1, TRHDE, SLC29A1, C1R, SMPD2, GDF5, LCMT1, CYP19A1, ITGB1, CNTN3, UQCRFS1, PMCH, FKBP2, THEM5, SULT1E1,
UTS2R, POLR1C, TRAPPC9, CD177, DNMT3B, RBMS1, CPT1A, E2F4, PROKR1, PLA2G4A, CTNND1, PLTP, SPPL2C, PTGER4, CDC37L1, NR2F6, RCAN2, DENND4C, PHLPP2, CDA, MAGEE1, JDP2, H1-2, CDKN1B, MREG,
ANGPTL4, GYPC, MAPDA, MYOF, NCBP1, ADAM12, SNTB2, CSK, FOXD3, TLE5, SHOX2, COL7A1, RBP1, PRPS2, ABCC2, RDH8, WNT2, TUFT1, CTH, FMOD, MARK2, ATP1A1-AS1, ADAM17, C1S, PPP1R11,
TANC1, FADS2, PLCG1, TFB2M, ATF3, HRH2, RSPO3, SARS1, SCGB1D1, RPS14, UNC13B, UROS, PCDHGC3, CLEC3A, RALA, NOL3, CELF1, REL, PKP4, CISH, PRSS3, KCNAB2, TRIM21, C1QTNF6, SPAG7,
GDF7, DSPP, USP19, SIRPA, CSRP2, S1PR5, FBXO17, APEH, SLITRK1, IFT122, MC1R, CFB, PPP1R12C, MLNR, CRB3, TFAP2C, ATXN3, FOXP2, CTNNA2, IGLV1-50, NQO1, CTNS, MRC2, CAMTA1, C1QTNF9,
GNE, PRDM16, FBXW7, POLL, MAP2K6, PSMA2, PDZD4, KCNG1, CARTPT, HTRA2, MIRLET7C, MAP1A, SPG11, IRX1, UBE3A, PTPRS, TFF1, PSPH, IL18BP, CD33, DBNL, EPX, PPM1K, TNFSF10, LIMS2,
KCTD6, RCC2, ZNF484, RHOQ, SEPTIN4, TBX4, RIMS3, GPR17, UGT1A6, CAMK2D, FURIN, ADGRG6, TEAD2, COX15, DIPK2A, PSMB7, CTXN3, CRMP1, CLEC2B, THRSP, AQP5, PRPS1, SDR16C5, CACNG7, LIMS3,
FSTL3, MAGEC1, LUZP6, NAALAD2, COBL, ACOT1, SH3BP5, YWHAH, SELENBP1, NPTX2, ENPP2, SMARCA4, CLEC10A, GPBAR1, DAPK3, AKAP10, IBSP, LTBP1, NUMB, AVPR2, GIN1, FLCN, HOMER1, TXNDC9, MT3,
CXCR4, ACOT2, SMC3, MYH1, PRPF3, MINK1, MYLK4, CLNK, SELENOI, ARMC3, OR51E1, CACNB1, PMP22, CLPX, INPP5B, GADD45G, KIF1B, TOE1, JAZF1, GATA2, SLC43A2, NUCLEOLIN, CCNT2, HNRNPDL, SERHL,
HADH, MPP3, KCNB1, HSPB7, PDE4B, FBXW10, S100A6, MSX1, PSMD13, CRTAC1, PTH2, PLEC, GBP3, KCTD5, PATE1, LDHA, RIPOR2, MCCC1, STAR, SDS, HLCS, MRPL39, NDUFB5, OSMR, CRHR1,
BDKRB1, GINS3, SFRP2, MYH7B, ISX, VANGL2, PGLYRP1, NGB, HOXB3, RASA1, TSPAN7, CEBPD, VKORC1, TGFBR1, HRG, MTTP, HADHB, ITIH3, NEURL2, SLC16A4, PDE1C, SGK3, PIAS1, CNP, TRPM6,
COL2A1, FUCA1, KCNG3, CITED4, SMS, ETV4, HNF1A, PPAT, ATAD3A, SLC29A4, E2F3, NXN, MKNK1, APOA1, HADHA, KYAT1, DYNLT4, PDHX, LMX1A, CDH17, ABRAXAS2, TMEM88, FYRD1, CNTN1, PSG2,
NSG2, LSAMP, STX6, SPRY1, CD163L1, LRG1, TACR1, ACVR2B, NCS1, LDHB, DPYSL3, CRK, TRPV4, MYO18B, SOD3, PPP1R3C, LIPF, PLCB2, STK38, KLHDC2, HNRNPC, TLX1, TINF2, SLC8B1, BSCL2,
MVD, IKZF3, PNMT, THEM4, ARSA, ERO1B, TMEM132D, IGFN1, WNT5A, LGALS13, FGF4, EPHB3, DDX47, COX6A2, ECHDC2, OVCH1, CREBBP, ERCC1, NINJ1, PLIN1, SP7, PFAS, SSB, MAP4K3, SLC39A6,
JUNB, GP1BA, NPB, CUL2, OR5AC2, VIT, RNF25, AQP7, LDHC, CAVIN1, PPIB, SLC16A3, PANX2, CNST, SERPINH1, SNRPA, BTG3, AKAP9, CNN1, SQSTM1, USF1, HUNK, AMOTL2, TRAC, SELPLG,
NHLH1, RNF112, SCN2B, COX11, ROBO3, MMP26, LHX2, EPHA6, SNW1, EIF3C, PDLIM5, HSPB3, HAPLN1, ADM2, CSRNP3, PGM5, ADH7, ADAMTSL3, QTRT1, IGLL1, DPYD, TBCB, HSPB1, NEDD4L, DPP9,
HLA-G, PTGFR, ELAVL3, HSD11B1, CAMK1, SEMA3C, PTBP2, SLC1A5, TSPAN10, DUSP5, EPAS1, HRH1, ACLY, ID2, NUP214, GPATCH8, THBS2, TNMD, LITAF, RAB8A, LARP6, TYK2, PLA2G10, PLA2G2A, ATG4C,
JAG1, ASB15, NTN1, DDAH1, FKBP1B, PLCL1, HACL2, MIA2, MS4A8, ACOX1, CASZ1, DNAJC5, PDCD4, MTG1, SLAMF8, GRN, TICAM2, OIT3, DEFA5, CYTH1, DOCK9, IGHMBP2, KCNK10, DDN, CDC37,
RELA, SPTLC2, KL, RPS27, CD276, DDIT4, CENPF, OAF, VGLL3, DLX5, GATAD1, HAPLN4, TPBG, MIR22, TDG, MYL11, GOLGA2, GSK3A, IFT20, RPL7A, ACVR1B, CYS1, TSSK6, METTL13, PTK2,
CD46, TPP1, PARM1, KLRC3, PRPF39, SNED1, SSX1, PTGIR, NEUROD1, PAAF1, PDE7A, PIK3C3, NAP1L1, MSC, BCL2A1, PINK1, CCL13, NBPF1, SELENOW, SERPINA9, DHRS2, DDC, TFE3, TGM4, RAB2A,
OSBPL8, YOD1, RIMS2, ICAM2, SARDH, MYL10, FGF13, ADGRL3, P4HA2, ST13, IFT140, ATM, ACADVL, ITGAE, IDH3G, MID1IP1, ERAS, S100P, PCSK9, HPD, NEXN, RPL39L, PACSIN1, DUSP1, ZIC2,
E2F5, DNAI2, ARPC3, DSE, SLC29A2, TSLP, SIL1, KLK10, ASCL2, EIF5, PLD1, UCN3, ACSS3, CLIC2, CNR1, COX6A1, PTCD2, RAB18, SNRNP40, TPSG1, SHF, TNFRSF8, TLX3, COIL, FGF17,
HSD11B2, SNAP23, CYP4B1, FOXA2, TLR5, TP53BP2, EXO1, FEV, PRLH, CXCL5, UCK1, HMOX2, VEZF1, NFKBIZ, STX8, MINDY3, CAMK4, PHB1, SPTB, UCKL1, TIPARP, SHC3, KAT5, KCNA3, SOX10,
OXCT1, FRG1, TRPC7, FGF9, EHD3, KNL1, INPP5A, DPYSL5, GJC3, NLRP3, PAX1, RAX, SGCZ, GTF2H5, MCL1, IL5, AKR1C4, LPCAT1, ID3, TLR1, MASP1, SMN2, CDYL, NPSR1, UGT1A3,
IDH3A, FEZF2, ELAVL2, E2F6, HFM1, LAMA4, RGN, SGSH, OR10K2, GPER1, ETV5, FCGRT
